Organism: Homo sapiens
Source: DisGeNET, all sources
Class: Disease or Syndrome

Score 0.3 or more (6):
- COL3A1 (collagen type III alpha 1 chain)
- ELN (elastin)
- ENG (endoglin)
- TGFBR3 (transforming growth factor beta receptor 3)
- ANGPTL6 (angiopoietin like 6)
- ANIB1 (aneurysm, intracranial berry 1)

Disease: ANEURYSM, INTRACRANIAL BERRY, 1 (disorder)
UMLS: C1862932
